# autosomal recessive nonsyndromic deafness 57

Organism: Xenopus tropicalis
Source: Alliance of Genome Resources disease annotations
Evidence codes: IEA electronic annotation

An autosomal recessive nonsyndromic deafness characterized by symmetric bilateral moderate to severe hearing loss that has material basis in homozygous or compound heterozygous mutation in the PDZD7 gene on chromosome 10q24.31.

Associated genes (1):
- pdzd7 (PDZ domain containing 7): implicated via orthology, IEA based on PDZD7 (Hsa)

Identifier: DOID:0111635
Synonyms: autosomal recessive deafness-57; DFNB57; HEARING LOSS, AUTOSOMAL RECESSIVE 57
Parent terms: is a autosomal recessive nonsyndromic deafness
